Set: PMC11257964__F4
Species: Homo sapiens
Database: Harmonizome dataset PFOCR Pathway Figure Associations 2024
Description: Targeting PANoptosis for cancer therapy (Pathway Figure Optical Character Recognition, )
Study: PMC11257964
Link: https://pfocr.wikipathways.org/figures/PMC11257964__F4.html
Set type: pathway
Association: protein-pathway associations extracted from figures in published literature
Measurement: association by literature curation

Genes (8):
ZBP1, RIPK3, MLKL, GSDME, NLRP3, GSDMD, FADD, RIPK1
